# mitotic spindle assembly

Organism: Macaca mulatta
Source: Gene Ontology annotations
Aspect: biological process
Evidence codes: IBA biological aspect of ancestor; IEA electronic annotation

Mitotic bipolar spindle assembly begins with spindle microtubule nucleation from the separated spindle pole body, includes spindle elongation during prometaphase, and is complete when all kinetochores are stably attached the spindle, and the spindle assembly checkpoint is satisfied.

Genes annotated directly (2):
- AAAS (aladin WD repeat nucleoporin): involved in, IEA; IBA
- ZNF207 (zinc finger protein 207): involved in, IEA; IBA

Genes annotated directly: involved in, IEA (20):
- STAG2 (STAG2 cohesin complex component)
- SMC3 (structural maintenance of chromosomes 3)
- RHOA (ras homolog family member A)
- CCDC61 (coiled-coil domain containing 61)
- SMC1A (structural maintenance of chromosomes 1A)
- UHRF1 (ubiquitin like with PHD and ring finger domains 1)
- KIF3B (kinesin family member 3B)
- KANSL1 (KAT8 regulatory NSL complex subunit 1)
- STAG1 (STAG1 cohesin complex component)
- MISP (mitotic spindle positioning)
- CHEK2 (checkpoint kinase 2)
- CCDC66 (coiled-coil domain containing 66)
- RAB11A (RAB11A, member RAS oncogene family)
- LSM14A (LSM14A mRNA processing body assembly factor)
- KPNB1 (karyopherin subunit beta 1)
- KANSL3 (KAT8 regulatory NSL complex subunit 3)
- PRICKLE1 (prickle planar cell polarity protein 1)
- KIF2A (kinesin family member 2A)
- RANGRF (RAN guanine nucleotide release factor)
- PIBF1 (progesterone immunomodulatory binding factor 1)

Genes annotated directly: involved in, IBA; IEA (8):
ABRAXAS2, ARHGEF10, CEP192, KIF11, KIFC1, MAP9, SPICE1, TPX2

Genes annotated directly: involved in, IBA (6):
- ABRAXAS1 (abraxas 1, BRCA1 A complex subunit)
- CLASP1 (cytoplasmic linker associated protein 1)
- CLASP2 (cytoplasmic linker associated protein 2)
- GOLGA2 (golgin A2)
- MZT1 (mitotic spindle organizing protein 1)
- WRAP73 (WD repeat containing, antisense to TP73)

Further genes annotated to more specific terms (6):
- AURKB (aurora kinase B)
- KIF23 (kinesin family member 23)
- KIF4A (kinesin family member 4A)
- KIF4B (kinesin family member 4B)
- PRC1 (protein regulator of cytokinesis 1)
- RACGAP1 (Rac GTPase activating protein 1)

Identifier: GO:0090307
Synonyms: spindle assembly involved in mitosis
Parent terms: is a mitotic spindle organization; is a spindle assembly; part of mitotic sister chromatid segregation
Child terms with annotated genes: mitotic spindle midzone assembly (6)
